Organism: Homo sapiens
Source: Harmonizome dataset Roadmap Epigenomics Histone Modification Site Profiles
Set type: histone modification site profile
Association: gene-histone modification site profile associations by modification of histone near gene in cell or tissue
Measurement: histone DNA-binding by ChIP-seq

Genes (2164):
EXO5, CSTA, BIN1, ITGB3BP, KRTAP21-3, MRNIP, CHRDL1, ERC2, DRP2, ACOT13, HELZ2, IL36R, KCND1, INTS13, CLPSL2, IQGAP2, GRIK1, LOC100132356, GNE, CYTH1, CA2, IFI27L2, GAA, CERS5, HADHA,
EFEMP2, ABCD1, B4GALNT2, DHH, C1RL, DTX3, ESD, DCPH1, EMB, TIMM29, AFTPH, HOGA1, APOBEC3B, ASB8, GINS4, CYP4V2, CEP135, GPC2, C7orf57, IMPA2, CABYR, COPS7A, CFAP43, CEP57, C4orf46,
KDM6B, GLT8D2, CFAP210, CFAP418, EPSTI1, CARNS1, ARSA, FBXO17, DTX3L, CCDC28A, INO80E, GMPPA, AFG1L, ENPP4, BLVRB, PAXX, C5orf15, CLSTN2, KIF9, ALDH6A1, ACAD10, KIRREL2, ADRA2A, COCH, KCNH1,
DUS1L, DNAL1, CAPN10, CANX, HPS5, CD320, DOCK9, LMNTD2, LIMA1, CSRP2, GNAI3, ARL6IP1, CD34, FAM86C2P, ANAPC11, DUSP23, KIF20B, CCDC122, CNPY4, LOC100128398, COL21A1, ERCC6L, CHDH, HLA-H, ANKRD36B,
CUEDC1, GOLGA1, B3GALT5-AS1, LOC100507600, LOC100506083, PRORP, FLJ22184, LARP1B, GNAL, CAMK4, GMPR, FAM185A, EFHC2, AP1B1, BTBD9, ZNG1A, F2RL3, FBXO39, AK7, GPR137C, IFNLR1, KCNS1, CENPN, HSPE1, HSPA7,
USF3, ISY1, HTR1E, ERAP1, GNG12, KLB, CCDC169-SOHLH2, DUSP18, LINC00467, ANKRD26, PIMREG, GNPAT, GTSF1, G0S2, KATNAL1, ENKD1, DGAT2, CMSS1, CALR3, CNKSR2, CALB2, DNER, LOC100505622, FBXL13, RTL10,
EPC2, CERT1, CCT6A, DNAJC17, ERC1, CERS4, C5orf34, AFF1, ANKRD27, EVC2, LINC00115, CHST13, GAS2L3, ARTN, JMJD4, APOL6, CHST6, CHERP, ATG3, CHTF18, KCNB2, CUL4A, KLHL26, KCNK13, CERKL,
DCPS, CREBRF, LOC100288974, CIAPIN1, ARMC1, KRABD4, APOM, ASB16, GLE1, LOC389765, ADGRB3, HACD4, EIF2B5, CACNA1D, BTBD10, DPM1, CFAP46, KIF6, ANKRA2, B9D2, ACER3, ANKRD49, GAK, CCDC163, CABCOCO1,
FAM90A1, EPHB6, AP3B2, FRMD4B, CYTL1, KIF14, ADAMTSL3, HSD17B7P2, BCS1L, LINC01621, BMAL2, KRT222, BBLN, CREG1, DCTN5, C19orf44, COLEC11, BOLL, ESYT3, C17orf75, LINC03042, PHAF1, ERMARD, AGK, ALKBH6,
C1orf53, IGSF3, CACNB4, HLF, CYB5D1, FLT3LG, CENPBD1P, FAM184B, ADCY1, LIPT2, DBT, LOC100506469, FREM3, KCNK12, GSTM2, ACTR5, FBXO36, KIAA0825, GALNTL6, LOC220729, HFM1, DPY19L4, GRIA1, C3orf38, IGFBPL1,
GRAMD2A, ID3, ACAD9, CCDC171, ANKRD18B, KCNK1, BATF, KLHL4, APEX2, LIPA, GSS, HACD2, ELP1, GNL3, CCP110, H2BC18, KLHL18, HSCB, LGALS8-AS1, ARL2-SNX15, ERCC4, EFCC1, LINGO1, HSD11B2, HMG20B,
CNR1, HES2, IMPACT, EEF2KMT, CNTNAP2, BSN-DT, KIAA0319, DIRC3, KNDC1, INTS10, KATNAL2, ARRDC1, DHX30, ATP6V0A1, IMPA1, GM2A, ATP11A, CCNDBP1, CILP2, ANKEF1, CDCA5, CLIC3, HSD17B7, RAMAC, ACVRL1,
BSCL2, ANKRD29, C1GALT1C1, DLX3, DMGDH, FCHO1, YWHAH-AS1, BCAT2, CIMIP6, FOXJ1, ANKRD37, ILRUN, C14orf119, CDC40, CYB5D2, LIPT1, GFER, ART5, CLASP2, IRGQ, INO80D, CSTPP1, APEX1, FAM86C1P, LOC100507053,
AK9, HERC2P2, DTYMK, COQ3, GNAZ, CA8, CORO2B, BTN3A2, PSMA3-AS1, FGF20, IFT88, ADRA1B, FRS3, COX4I1, BICRAL, AIF1L, KIF21B, CHKB-CPT1B, BLM, COA5, ABCA5, AMMECR1L, DBX2, IDO1, CLYBL,
IPO11, CDK11B, CDIN1, IRF5, ALKBH3, GALK1, APLF, ATG10, LOC100132352, AP1S2, CDC37L1, GPR83, BZW2, PCOTH, DAW1, RESF1, H2BC5, L3MBTL2, ABCA17P, GTF2F2, HDAC9, BET1L, GALNS, CDK8, TEPSIN,
EFNA4, ITIH5, CCDC22, EIF5B, CKMT2, VPS35L, BEX2, DCAF15, ERICH3, EXOC3, H2BC21, INIP, GPR137B, DACT3, H4C8, CCDC102A, CTSC, ACP1, GRTP1, AEBP1, CYP24A1, GPR27, IGFBP3, PRECSIT, DIRAS2,
LINC00471, ITGB3, FCHSD1, NAXE, ARL2, ISY1-RAB43, H3C7, SLEAR, GPATCH4, ADA, CLUHP3, DGKG, ADRB1, BLOC1S5, ERCC1, CENPU, BOLA3-DT, DOLK, CACNB2, DTWD2, CINP, COBLL1, HOPX, LGI4, H2BC6,
FAHD1, FGF18, HADHB, EHHADH, KCTD15, CFAP70, KLRG2, AMZ2P1, NHSL1-AS1, HYAL3, HELLS, ASH2L, CAPZA1, NIPSNAP2, ELAVL2, GRPEL1, EDRF1, ADAMTSL4, DUSP2, DCAF6, FAM66B, BRF1, ARMH1, CEP89, CHST14,
IGFBP6, BCKDHA, LOC100506178, CCDC169, G6PD, ALG5, HDGFL3, ERP29, DYNLRB2, DNM3, ANG, INO80, KICS2, C19orf25, CLCC1, LHFPL1, ECH1, H4C9, ABCD2, ABCA3, HPSE, ATP5ME, CCNF, ADISSP, AREG,
DCDC1, CCNG2, ERMP1, ING4, ANTKMT, HDAC1, GTF3C3, ACSM3, KCNG3, CAMTA2, BLOC1S3, LINC00685, ASB16-AS1, GNPTG, ATP6AP2, H1-10, EOLA1, DCHS1, CABP1, BOP1, ENTPD5, ACSF2, DMRTA2, AP1S3, ALG12,
CD80, DOK5, FAF1, GTSE1, LGI2, IPO5, C2orf42, ELAPOR2, COL25A1, CCNE1, ARHGAP5, ADAMTS4, APBA3, IRAK1, CCDC112, ADPGK, HAPLN3, BCL9L, C22orf23, FNBP1L, GADL1, LDHD, LOC100288069, KIAA0586, CASKIN2,
LAMTOR5, MINAR1, CCNT2, KLHDC9, HHEX, CNPY2, GPR63, GPR39, FGGY, SPRING1, CADPS2, IFT22, BTBD8, FBXL19, LOC100506474, DRAM2, FAM86B1, CHD6, C8orf48, FRMD3, LOC284080, IPO9, DHTKD1, HLA-L, DIDO1,
CYP2J2, DDX19A, ITPKA, LEPROTL1, HEXD, LAMA3, CARD8-AS1, ITGA8, ACOT7, GDF10, LHPP, ASPSCR1, CD274, EN2, EPB41, GCOM1, DERL3, CCDC144CP, HMSD, GJC3, CCDC38, DOCK2, CNTN5, HMGCLL1, EPHA4,
ERLEC1, CDKL1, DHX57, IZUMO1, F2RL1, ATF1, L2HGDH, HHIPL1, DIPK1C, APOO, DNAH12, FAM66D, CZIB, CTSF, AXDND1, LMNTD1, CGN, PSME3IP1, APAF1, FXYD5, CPNE5, AGGF1, ANKRD28, CWC15, ERBB4,
EPB41L4A, FAM13C, ANKRD45, DPYSL4, ERI2, CTBP1-DT, ADAMTS17, CCDC61, CDH23, ADAMTS14, CORO1A, FAHD2A, CCDC134, CPZ, ARHGAP42, DPY19L3, DAPK3, F11R, HINFP, CSNK2A2, DYSF, HP1BP3, POU2AF3, COL4A4, EGLN3,
C9orf72, EBP, CAMK2N2, SPOUT1, GNPDA2, EPM2A, TWNK, PEX39, C20orf96, DYRK3, GAMT, CELF4, CA3, ARHGAP19-SLIT1, BBOF1, GRB14, EXOC3-AS1, GIMAP2, KRABD3, GARRE1, CAPN5, DNMT3B, ANAPC1, FAM225A, CPT1C,
EIF3I, BBS9, FLYWCH2, CNNM3, EAF2, COL14A1, BBS7, ACTR6, CFAP20DC, KIF17, FSAF1, ARHGDIB, LOC283683, ASTE1, DNAJC18, DOCK6, CHGB, BMP3, SIRAL1, LINC02875, HMGA1P7, FAM81A, PRXL2B, ARNT2, GPM6B,
BATF3, KLHDC10, LOC100507156, ARSK, LOC100130987, CDK5R2, LOC148709, PGGHG, ARV1, HDAC3, KIF26A, FBXW10, FOXD3, BEX4, HRH1, CCDC117, ANKDD1A, ABT1, GPR25, ACOT8, LOC100506990, CLVS2, C1S, ABHD17B, IQCB1,
NOP53, GLOD4, LINC02817, DEPDC1B, DHDH, CHRAC1, CBX7, GTF2E1, C19orf73, EDN1, ERICH6, LDLRAP1, CCNE2, LOC283194, DTNA, ANO3, FBLN5, C6orf132, FKBP15, AIG1, ING5, APBB1, DAGLB, FHOD3, CCDC180,
GNAO1, ICAM2, ADGRD2, AUP1, AKR7A3, IFI30, IL12A, CDT1, DNAI7, ANAPC4, ITGA2, AARD, ATG2A, KIF15, CYB5R2, C5orf63, CBFA2T2, EIF2B4, LOC400548, CFAP161, CPNE8, ATP8B3, CCDC160, LOC100288181, CLEC3B,
BLTP2, DZIP3, EFCAB6, FAM222A, ADAM9, LIAT1, ATG9A, CCDC150, ANK2, ATL2, DZANK1, DSN1, KIAA1614, C1QL4, ANKRD16, CHST2, FAM3A, ALAS1, CCDC57, LOC100507250, C1QTNF2, ASB1, TMEM267, FBXO2, GKAP1,
CERK, COQ2, DMAP1, IFT27, ATAD3A, FAH, SANBR, DERL2, CYB5A, KLHL23, CASP8AP2, CRABP2, DOCK11, C4orf33, LIG1, CYP39A1, TSLIG3B, DDX54, COX14, ELOVL3, D2HGDH, ARPC4-TTLL3, HAP1, LINC02716, IRX4,
CCDC144BP, CNTFR, CAPN15, FAM201A, DPY19L2P2, CDCP2, GBP3, ABI3, BPI, PATJ, CASP3, HMGCL, CLGN, C15orf40, EFCAB7, BMERB1, ECI1, CAPRIN2, EXOC5, BRD8, BTC, ARL6, CFL1, CDC42BPB, ACIN1,
FMC1, ETFDH, IFT52, LOC100507462, DDX11, FAM110A, CELF6, RELCH, JMJD7, FIG4, C2orf76, GINM1, LCMT1, LOC100134368, KPNA5, CAMSAP1, BIRC2, INSR, CFAP44, HNRNPA1L2, AVEN, FAAH, C8orf33, ARIH2, KCNJ6,
LOC100287042, ACAD8, BCAS3, DET1, LOC100268168, GTF2F1, ALDH1L1, LIMS2, KIAA1755, FLCN, MRM2, FRA10AC1, KIF5C, HDAC11, ARHGEF9, DDX51, MINDY1, GAB2, HPCAL4, KDM4D, ENO4, DPP3, DDX11L2, DTX2, ANKRD53,
HASPIN, BABAM1, KCNE3, CYBA, GRK4, BMPR1B, ARMC7, KCNT2, BMPR1A, LOC148413, AKAP7, CAND1, CTSV, DOCK8, CEP83, GPR162, ERLIN2, ADAP2, GHDC, GALNT12, DHRS13, FBXW7, BDNF-AS, BHMT2, DRG1,
CCDC83, CMKLR2, DPH6, CIAO1, CCDC167, ISCA2, BEAN1, CHAF1B, LOC100631378, KIF20A, CTNNBIP1, JOSD2, KCNA1, FMO5, AFMID, LINC00235, ASPHD2, H2BC14, ISM1, AP4S1, ANKRD36BP2, ANAPC15, APOOL, C10orf71, AGBL4,
CFAP36, BLOC1S5-TXNDC5, DUSP8, FAM50B, ANAPC7, ERBB3, CCDC28B, FGFRL1, CCDC185, COXFA4L3, GRIN2D, CLXN, RETREG1, CHCHD4, CDK11A, LAMTOR4, CRPPA, CCNI2, COL23A1, CDC5L, TMEM272, CD24, CHN1, C18orf54, ACACA,
ERP44, HTR1B, GALNT16, HSP90AA1, GOLGA2, ENTPD4, EMSY, DRC11, APTX, LARGE1, ANO4, EFCAB10, GRN, INPP5J, AGPAT3, CMYA5, H2AC20, GEMIN6, GINS2, FAM174A, EFNA5, CD46, ARID3B, ADAMTS16, ERCC3,
ABCG2, H2AC8, IRF2, GPX1, ATRNL1, AXIN1, CENATAC, ABCG4, ASXL3, GATC, FLJ36777, GRIPAP1, LOC439994, APLP2, HOXC13, FNDC4, LMF2, BCO2, ANKS1B, LINC00114, FAM53A, ASB7, CCDC181, FAXC, LDLRAD3,
EPHX4, JAK3, LOC392232, GAS7, GON7, KCNQ4, GPR101, CEP76, HS2ST1, CDHR1, HMBS, GAREM1, CDK5RAP1, COQ9, ERVMER34-1, DELE1, GRIN3A, FAM13B, CLDN11, IL1RAPL1, CD74, COL18A1, TMEM131L, AHSA1, KRTCAP2,
ARAP2, GARIN5A, NHSL3, PGCKA1, WASHC3, CSNK1G2, AMER2, GALNT14, C4orf36, KCNMB1, ARHGAP19, E2F5, ENOX1, DSEL, FDXACB1, DNAJB2, CADM2, GALK2, LAMC3, FDXR, DYDC1, APH1B, HEATR5B, CHAC2, ARSD,
HIF1A-AS2, IGDCC4, KPTN, INMT, HES4, GOT1L1, MISO1, ADAMTS3, LINC02897, DUSP12, ATP6V1F, B3GNT4, AAMDC, CXCL1, IFIH1, ECM2, TMEM121B, ESR2, GLRA3, FAM86FP, ADAMTSL5, DNAAF8, LOC154761, CFAP69, LINC01550,
EGF, DIRAS3, RIPOR3, KNOP1, FGFR4, DGCR6, GRK6, ECRG4, KCNIP4, ETF1, LINC00240, HBP1, FIRRM, GFOD2, ARHGAP26, GOLT1B, H1-10-AS1, LOC344967, AGTR1, ANK3, ATP6AP1, CX3CL1, FBXW10B, DNAJC22, ABTB1,
CDH24, IRX6, CAT, KCTD19, LOC286189, DHRS4L2, CFAP144, CCSER1, HSPA12A, HYI, HCAR1, LOC100507501, AKAP10, BOC, BANF2, ENPP1, ETNK2, FAM131B, PRDM10-DT, CXorf58, KCNJ2, ANKRD18DP, CDPF1, GALNT11, EBF4,
GXYLT1, BRCA1, LOC441242, ABCB4, IKBKB, MTNAP1, CXCL2, FBXL20, DPH2, DYNLRB1, CEP290, LOC339874, CFAP263, ISG20, ETFB, CHUK, GNAS-AS1, KCTD13, CRELD1, CEP131, HUNK, GLIS3, IGSF9B, ABCA6, CCZ1,
C1QTNF3, CCDC88C, ACER2, PLAAT1, APCDD1, KIAA0513, CD99L2, COPE, FBXL18, AIP, CEP152, GRIA4, DEAF1, EIF2B1, IQSEC1, CYB5R1, ALDH1A2, DISP2, CACNA1A, CHMP4A, IQCH, FLT1, IQCC, METTL26, ANKMY2,
ASB3, IFIT3, CEP250, DCUN1D1, GJA3, ADGRD1, ACAT2, CHMP1A, GPRIN3, GRAMD1C, FOXG1, CLIP2, LCTL, DHX35, EGFLAM, IL17RB, CR1L, FAM241B, HR, CIPC, LINC02872, LARS2, GBGT1, FHAD1, RBIS,
JPT2, FLOT2, FLJ37035, ATP8A1, LOC391322, CATSPERT, EEF1G, ABCC3, ATRAID, ADPRM, GATD3, GUSBP5, ALOX12, FAM120AOS, CNOT11, IFIT1, FAM124A, AIDA, GMNC, ICOSLG, CTDP1, DFFB, CRELD2, EPHX2, L3MBTL4,
FAAP100, ARHGAP11B, LOC100134868, ALDH5A1, DMC1, GMEB2, CYP27C1, HAND1, BBS4, CTBP1, DYNC2LI1, IKZF2, CMAHP, FLII, CCND2, CLSTN3, BRWD3, GTF2H2C_2, LOC100288846, GIN1, BDKRB1, GPC3, BPHL, CCDC175, DIAPH3,
CTXN2, CCNL2, DLEU7, EXD2, GGPS1, RADX, CLIP1, HELQ, BIK, FUCA1, CFAP410, COMMD10, ARHGAP6, GAS2, CDS1, ATG4C, GTF2H3, GGACT, C19orf47, ECD, FOXA1, B3GALT6, FARSB, IGSF9, GREB1L,
FLJ30679, FAM47E-STBD1, ADGB, DPY19L2P4, IST1, DBF4B, KLHL8, ATP5MC1, IGHMBP2, DCAF8, BCCIP, GRK3, CRACDL, CTSH, HEMK1, C17orf107, BCL2L11, HSPE1-MOB4, EVI5L, BEX1, SHISAL2A, BCL2, CKAP5, CIT, HIRIP3,
H2BC26, EPB41L5, COPG1, DEPDC5, LINC02880, HRH2, YJU2, LCA5, KLC4, ADCY2, AHCY, CLN3, AREL1, F3, LNP1, CXCL3, BMI1, ADCK1, CYB5B, CH25H, H3C11, GBX1, C3orf80, LHX6, ERCC6,
FAM151B, AGPAT5, FOXO4, CHST5, DYDC2, DPY19L2, GLCE, FANCF, BROX, KLF8, ARHGAP33, CTDSPL2, C5orf22, GADD45G, C9orf85, EIF3G, GPAM, DNTTIP1, CEP68, CDC25A, CMTM8, FAM86EP, PRXL2A, ADGRG2, LACC1,
ACTR1A, EGR4, ANKRD18A, CCDC39, GYG1, ARPC4, BATF2, ATE1, HSD17B14, KLF14, FIGNL1, CHST12, CCDC81, DIRAS1, APCDD1L, ABHD12B, KLHL34, HCRTR2, FKBP8, H2BP1, CITED1, GOT1, IL12RB2, ARMC6, DDX60,
PEAK3, PHETA1, COL4A2, FRRS1L, EEF1DP3, ABAT, KCNAB2, VCF2, NMRAL2P, HENMT1, DSG2, ELL3, DUSP26, CHRNB4, ISOC2, CYFIP1, CFAP65, MCRIP1, FBXW9, GPR150, GNG7, ACOX2, ECT2L, DNAAF19, IRX5,
LOC399815, ADAMTS19, TLCD3A, FTH1, CEP78, FASN, GLIPR2, CHPT1, ZNF473CR, GPAT3, GALM, GNS, ARL16, LOC389033, GK, DGKZ, ELOVL7, DPY30, CASP12, CDK5R1, DNAJC24, APOBEC3F, CEP19, C12orf56, ACO2,
ATM, FGL2, ERICH5, AMIGO1, GRHL1, AMZ2, CFAP299, DHX29, LMBR1, IGFBP1, L3MBTL1, DRC1, CACNA2D3, ABHD6, LINC00310, CHLSN, DGKE, FN3KRP, FANCI, FARS2, ABHD12, CENPH, LIPG, CEP162, EIF4E1B,
LOC283856, FCSK, GLB1L2, ASF1B, CHST4, F2RL2, HACL1, CEP41, KCNS2, FABP3, DAB2IP, CD40, HSPA14, DENND6B, BRF2, TMEM266, ATOH1, INTS8, BFSP1, COQ5, IDH3B, CAMK1D, KLHDC4, GAS1, EREG,
CCDC13, LOC100132077, FOXM1, FAM171A2, CTDSPL, ERO1B, ATP13A2, KCNJ10, GDF7, FBF1, INVS, GPR3, LOC100129518, ACCS, LIN7A, KIAA1143, FRAS1, ACTN2, IGSF1, EDF1, KAZN, C2CD4B, KCNS3, ADAM23, EEFSEC,
LIN52, CCKBR, GLUD2, FEN1, CXADR, ADAM33, LMBRD2, ACTR3C, FKTN, ANKS3, IGDCC3, CYFIP2, ADAMTS15, HEYL, CRYZ, EDA, FAM220A, IKZF5, DOLPP1, GPC5, ASB13, DDX50, TOP6BL, LHCGR, FRMPD4,
PLAAT5, FAM86HP, LOC100130093, AKAP5, CHFR, BEX5, HYKK, AQP11, C18ORF21, KDR, ANKS1A, ALG10B, COL15A1, HGS, ARHGEF28, VSIR, DPCD, GGCX, HSF1, DCC, AS3MT, KLHDC1, CACFD1, FRMPD1, ISG15,
DPP9, SLF1, CIDEB, DDX59, GUCY1A2, BORA, FAM135A, DNM1P46, DOCK3, HOOK3, GAL, GNRHR2, DUT, ADPRH, ALG14, ARHGAP1, ATG4A, ARHGEF7, C1orf56, HACD1, DNPH1, HAUS5, GPR157, LOC100270746, ARHGEF37,
WASHC2A, FAM86B2, TSLIG3C, GPR75-ASB3, CTU1, CD99P1, CDC37, CNOT6L, GADD45A, EIF1AD, HIGD2B, HAND2, CRAT, ADAM32, APBB2, KIAA1549, LINC00612, ACADS, CTC1, CCDC15, DNAH8, INTS15, ARPC1B, EIF3J, BBS1,
ANXA7, ADGRL1, LHX2, CRYL1, HSD52, IL3RA, ANKRD31, IRX1, KLF15, CCT6A2P, LOC154872, LOC100126784, APOBEC3C, FN3K, CIZ1, ING2, ARIH2OS, FHIT, CFI, CSTF2, EIF4E3, CCDC6, FER1L5, ARC, ARHGAP11A,
KCNF1, LOC155060, CCDC85B, ICA1L, DEXI, CYP2U1, CAPN2, GYS1, BAG1, GBP4, COA4, ARMC10, FSIP2, CCDC138, HOXB13, GUSBP2, LGALSL, COX5B, HMCES, EFCAB13, CHST10, LIPH, MIMS1, GART, GFRA2,
LOC100505666, ALDOC, LOC375196, HTT, ABRAXAS1, FAM161B, INSM2, ANKK1, H6PD, BTRC, FKRP, AKR1B1, FAM168B, GAB3, INA, ANKRD10, CPEB1, FGFR1OP2, GPKOW, KY, CD2BP2, FAM161A, LOC283922, GCC2, IRAK1BP1,
GLRB, ABHD11, CHRD, KLHL32, LOC285626, ANKRD20A5P, KANK1, DTNBP1, CYP4X1, LOC150776, LAMA5, ADRA1D, INKA2, DNAH11, BBS2, KIAA1958, ADD1, DESI1, CD82, BDKRB2, GFRA1, FBXW11, DNAAF4-CCPG1, LACTB, GDPD5,
ANKRD44, AURKC, INGX, CHKB, FAHD2B, ACADL, GPATCH11, ATP5PF, ANAPC16, C1orf74, C16orf46, CLDN23, BCAM, KIZ, CDKN3, FKBP14, ISOC1, CASP10, SMIM29, DNAAF5, ACOX3, OTULINL, GIPC2, ENSA, CDA,
ARHGEF10L, ING3, KCTD10, EBF2, CASTOR1, FASTKD2, CCDC43, ZNF875, DUSP6, ARID4A, CCNQ, CBX2, ETNPPL, FCF1, INMT-MINDY4, FAM174B, C11orf21, GSTM4, LOC100289230, LOC100130992, LLPH, ASPHD1, ASAP1, C6orf118, LLGL2,
DCAF17, CA5B, HIVEP2, CLBA1, QTGAL, RUSF1, ATP1B2, DNAJC28, EIF3K, KLHL27, CEP55, VPS50, AGBL2, BRD3, AOX1, LOC100133091, LOC100131347, SPMIP4, HERC3, LAMP3, LHX4, CCDC170, FSTL5, CREB3L4, CHEK2,
ACOT4, DEF8, LOC284798, KDSR, CCDC3, KRT8, C14orf39, DIPK1A, KRABD1, HCG25, IKBIP, LIMK2, FBXO47, CCNH, FMNL1, FRZB, COL4A3, DDO, CDC26, COA6, IFI6, LGR5, DMAC2L, ABITRAM, TMEM250,
ARL15, CYYR1, FTSJ3, GSDMD, HIVEP3, BUD31, BOLA3, H3C6, LIMK1, CLPTM1L, DNPEP, CAP2, AFAP1L1, HS1BP3, ATG4D, BRMS1L, AFG3L1P, CYRIA, CISH, LOC440028, ANO5, GPS1, DDIT4L, AMDHD1, FOXRED2,
CPD, ASTN2, KCMF1, GNG10, EMX1, SHTN1, GGH, GTF2H2C, ANOS1, EXPH5, ATXN7L1, LOC389705, CMPK2, ARFRP1, LINC00324, LINC00482, FBXO45, COL10A1, LAIR1, CELSR3, CRIPT, ATXN7L2, MOSMO, BANF1, FAM181B,
MATCAP1, CA11, PRXL2C, AGA, CLSPN, PAK6-AS1, KLHDC3, ACVR1C, AURKAIP1, ACOT1, EPOP, LOC100499484, KHDRBS3, LY6S-AS1, ACOT12, SACK1H, CRADD, EXOSC5, LINC00092, LINC00574, ADAM15, COPG2, WASHC2C, IFT20, LOC100287015,
IDH3G, C9orf78, GPALPP1, NDUFAF8, CHMP5, DHX38, CREG2, GPR75, HERC5, DRC2, ITGA3, TRMO, AGMAT, CCNK, ATP9A, DCHS2, KYAT1, MIDEAS, COL19A1, ARMC3, CCDC97, LOC389247, ACYP2, DPF1, LCLAT1,
INPP5K, CUTC, CTSK, CASTOR3P, EML5, DDX55, HS3ST2, FGF22, CFTR, AGO3, DHRS1, FRMD5, KBTBD4, COL4A5, SHISAL2B, CDK18, CCDC124, DHRS4, ERO1A, KCTD8, CPNE2, FAM24B, BCO1, CORO2A, CEP72,
LDAH, BSN, FAM229B, CLASP1, LINC00526, FOXQ1, KIF3B, CRIP3, ANKIB1, CEP63, DLG5, AP5Z1, JMJD7-PLA2G4B, CFAP73, AP5M1, ETS1, ELOVL4, ALG11, DES, COPS2, DEMA1, ASB2, HDAC6, HCLS1, CDKL2,
AARS2, EXO1, COQ8A, C3AR1, FMO4, CYB561, HEATR6, LINS1, KLHL22, FAM149B1, FAM217B, SVBP, APOC1, ANXA3, CELSR2, EXD3, GDAP1, COL4A1, ACAA1, DPH5, LINC00466, ADAMTS20, GCFC2, IRAK4, HELB,
ENHO, CIAO2B, FAIM2, ELOVL2, KIAA0753, CTTNBP2NL, ABL2, LIN9, ISM2, ACY3, DCLK1, EFHD1, FAM162B, CRIP2, IFI44L, ASH1L, CARD10, LANCL1, ENY2, CCDC157, ABCB7, CXCL6, GTPBP10, FRMD8, ARRDC2,
LINC00473, CAND2, CACHD1, ALG10, HAGH, ANKRD36, APOBEC3G, FERRY3, FAM24B-CUZD1, DNAH6, ABLIM2, IRS4, CHAMP1, LOC100129361, GCSAM, CHCHD6, KCTD5, C14orf93, CHRNA5, DBI, FADS3, LIN7C, LOC339803, ACHE, GPRC5B,
IK, ARHGAP22, DDX49, CFAP61, APBB3, ACTR10, ACTA2, DLX4, ANXA11, PUDP, FTCDNL1, DDOST, SACK1B, GSTM5, CHST8, LNPEP, CTNS, GSTT1, KIRREL3, AHI1, ANKRD33B, JAM2, AUNIP, FAM219A, TMEM268,
HERC6, ADH5, GPR37, FHIP1A, CC2D2A, NICOL1, BRIX1, LINC01546, ADAT2, GLB1L3, ADIG, MAP3K21, C9orf40, ATP9B, DDAH1, CASC3, FAM156A, ALKBH4, CATSPERE, ADCK2, CDH18, HRAS, LOC339529, HTATIP2, INPP4B,
CIB2, COMMD4, HNRNPKP3, DOK6, EFNB3, GPR161, BRAP, CLMN, DCTN6, DHX40, EMG1, BMS1P4, FBH1, DHRS3, ANKRD30B, ICAM1, KCNA4, BAALC, HDHD5-AS1, CIDECP1, KCTD7, BSDC1, DCAF11, HOXD10, DEUP1,
FAM111B, LDHC, KCTD18, LIMD2, INAVA, CDK10, DDX60L, ACY1, EMC7, FOXB2, CFAP298, GCA, CYB561A3, DHRS12, CMC1, DNAH10, FZD2, CGGBP1, CCNP, CYRIB, CT62, CRYAB, EMC8, VCF1, CIMIP2C,
FAM114A2, ACSL6, CPNE7, GFRA3, ARL3, IDUA, ATOH7, FAM120A2P, HAX1, ANKFY1, HEBP2, HPGD, LETMD1, AQP3, AGBL5, MRPL58, CLU, DNAL4, CCDC110, HES6, AGTPBP1, AAGAB, HAR1B, DACH2, GATB,
CPEB3, KL, ACSL4, CAMK1, CEBPA, FAM216A, KCTD14, AGMO, ARHGEF3, DHFR, CACNA2D1, FAF2, ACADSB, GNMT

Set: H3K4me3_Chondrocytes from Bone Marrow Derived Mesenchymal Stem Cell Cultured Cells
